Organism: Mus musculus
Source: Enrichr library MGI Mammalian Phenotype Level 4 2024
Set type: genes associated with a phenotype
Resource: http://www.informatics.jax.org/

Genes (29):
Spag4, Septin12, Ccdc42, Dpy19l2, Kmt2e, Cfap65, Bmi1, Spag17, Rxrb, Tssk3, Tnp2, H1f7, Hipk4, Aurkc, Fshr, Prm2, Lrguk, Fhl5, Rfx2, Gopc, Smap2, Ggnbp2, Agbl5, Ncoa2, Dcaf17,
Csnk2a2, Lrrc46, Cep78, Ccdc28a

Gene list: Detached Acrosome MP:0009231
